Organism: Homo sapiens
Source: DSigDB
Evidence: text mining of abstracts

Genes named with it (46):
- PLA2G1B (phospholipase A2 group IB): PMID 23455473, 23455473, 23455473, 24012929, 24012929
- PDXP (pyridoxal phosphatase): PMID 20139002, 20689180, 19932185, 24194195, 23933410, 22683464
- PHETA1 (PH domain containing endocytic trafficking adaptor 1): PMID 20434319, 19716421, 22112565, 20495942, 22233059, 20600093
- DDT (D-dopachrome tautomerase): PMID 20933499, 22324914, 21466637, 23688964, 23688964
- NDUFA5 (NADH:ubiquinone oxidoreductase subunit A5): PMID 22311647, 23740313, 23136774, 22356131, 22086148, 22332825
- SLC25A20 (solute carrier family 25 member 20): PMID 23688542, 20569240, 20884759, 22233059, 21470138, 21461940
- ATP1B1 (ATPase Na+/K+ transporting subunit beta 1): PMID 22204397, 22204397, 24312057, 20401649, 24275649, 24412197
- SLC7A1 (solute carrier family 7 member 1): PMID 20699588, 23445083, 22564432, 21964737, 22037457, 20457808
- TXN (thioredoxin): PMID 21076484, 21076484, 21816671, 22301908, 22301908, 24913246
- MPO (myeloperoxidase): PMID 20689180, 20933108, 24288244, 22311647, 19932185, 22580264
- PRDX5 (peroxiredoxin 5): PMID 22301908, 24913246, 20675493, 23022873, 23686421, 24403080
- ATP8A2 (ATPase phospholipid transporting 8A2): PMID 22577493, 22229461, 24794731, 23936459, 24125699, 20022956
- TYRP1 (tyrosinase related protein 1): PMID 21496487, 21926339, 22641084, 23918657, 23688964
- PANX1 (pannexin 1): PMID 21381023, 21381023, 20926783, 20926783, 23033481, 23033481
- PRDX2 (peroxiredoxin 2): PMID 21645053, 24572587, 20139002, 21146501, 21148766, 24562758
- CSF2RA (colony stimulating factor 2 receptor subunit alpha): PMID 21182845, 21501588, 23143201, 21248051, 22293370, 23033481
- TNF (tumor necrosis factor): PMID 23088131, 24926808, 23688964, 21912093, 24512908
- GLRX (glutaredoxin): PMID 23948593, 24913246, 22798075, 22902632, 24755153, 20926382
- PRDX1 (peroxiredoxin 1): PMID 20643143, 22311647, 19932185, 24175952, 24175952, 24194195
- F9 (coagulation factor IX): PMID 22884002, 20718289, 24491178, 24491178, 21706070, 21394468
- OPTN (optineurin): PMID 21142797, 23740581, 22163332, 22403011, 22417282, 23088131
- SCD (stearoyl-CoA desaturase): PMID 24042501, 22763123, 22958133, 21148766, 23431834
- NPHS1 (NPHS1 adhesion molecule, nephrin): PMID 23017495, 23654196, 21296158, 23772375, 21048860
- PRG4 (proteoglycan 4): PMID 22198122, 22198122, 21628384, 19966180, 22825922, 24783056
- BBS9 (Bardet-Biedl syndrome 9): PMID 23383495, 21094390, 23200399, 21871848, 23532793, 22063562
- ERN1 (endoplasmic reticulum to nucleus signaling 1): PMID 23387983, 22069719, 22417282, 20162530, 24607296, 24078384
- HPD (4-hydroxyphenylpyruvate dioxygenase): PMID 23403143, 21513520, 22805956, 20384132, 21907286, 23072153
- RYR1 (ryanodine receptor 1): PMID 23623374, 24042501, 20884759, 21697274, 21697274, 24769510
- CYCS (cytochrome c, somatic): PMID 20655869, 23477570, 21058643, 20963232, 23744358, 22188099
- TAS2R62P (taste 2 receptor member 62, pseudogene): PMID 22311647, 21871848, 23244427, 20121244, 22356131, 24147449
- DECR1 (2,4-dienoyl-CoA reductase 1): PMID 20730875, 24913246, 23123905, 21926339, 20675493, 22902632
- ATF6 (activating transcription factor 6): PMID 24607296, 21909975, 21181463, 24078384, 24006303
- SLC25A16 (solute carrier family 25 member 16): PMID 24673744, 23776086, 23829571, 24497329, 22277017, 23502044
- HSPA5 (heat shock protein family A (Hsp70) member 5): PMID 21468766, 23144914, 21441829, 22529978, 20015086, 22843330
- GPX1 (glutathione peroxidase 1): PMID 21369624, 20403626, 23933410, 24388786, 24618722, 19818344
- HEBP1 (heme binding protein 1): PMID 20558128, 22529978, 22529978, 24489685, 24512908
- ALB (albumin): PMID 22084701, 23585767, 21509932, 24926808, 24948315, 24948315
- IL6 (interleukin 6): PMID 23088131, 24730974, 24730974, 23636453, 21912093
- HMOX1 (heme oxygenase 1): PMID 20797999, 20558128, 20558128, 23671274, 23671274, 20815781
- XBP1P1 (X-box binding protein 1 pseudogene 1): PMID 23144914, 20162530, 21181463, 20015086, 20015086
- INS (insulin): PMID 24578044, 21076484, 21151456, 24572587, 24555434, 21441416
- BCL2 (BCL2 apoptosis regulator): PMID 20045442, 24233159, 24618722, 22843330, 20435036, 22946340
- LDHA (lactate dehydrogenase A): PMID 23546384, 20954798, 23428462, 21468766, 23585767, 23933410
- HK1 (hexokinase 1): PMID 22069719, 21896487, 21896487, 22169477, 24078384
- PRSS3 (serine protease 3): PMID 20146519, 20018332, 20208360, 20659418, 22080344, 23859150
- WDTC1 (WD and tetratricopeptide repeats 1): PMID 24794731, 20883787, 21964737, 22050912, 24275649, 24793416

Compound: Dithiothreitol
